Organism: Homo sapiens
Source: ChEA3 tissue library, colon
Content: genes co-expressed with the factor in samples of this tissue

Co-expressed genes (300):
BORCS8-MEF2B RP11-20I23.3 F8A3 SH3BGRL3 DDX49 MRPL43 CDPF1 C19orf53 GTF3C5 BOLA3 PIN1 RP11-77K12.1 POLR2I COMMD7 COPE BLOC1S4 NDUFA7 NELFE C14orf119 EIF2B1 DDX20 ZNF232 RP11-404P21.8 RBX1 FLYWCH2
NOL7 COA4 BABAM1 CPSF4 CH507-9B2.1 AUP1 GOLGA7 SNAPC2 SLC35A4 RETREG3 CHMP6 LRRC24 KXD1 DHX16 MARCHF3 RPP25L HAUS7 SLC29A3 STX5 SNU13 CARD19 YIPF2 RABGGTA NDUFB6 ZNF606
ZNF576 PRKAR1B PIP4K2C SLC75A1 TBC1D31 AC011513.3 AIFM2 OST4 PLPP6 CAAP1 COPS5 REEP4 AC104532.2 OXNAD1 RANBP3 JMJD7 PRSS3 MRPL34 ZNF706 ZNF691 BRK1 B3GAT3 SPRTN ZNF282 ATAT1
CCDC159 RNF25 DR1 CENPM ISCA1 NUDT16L2P RNF5 IFI35 FARS2 DND1P1 JOSD2 OSGIN1 PLPBP NDUFA3 ECD POLE2 TRIP4 EXOSC5 PFN1 GALT LYPLA2 MIF4GD TTLL4 TRABD GNG5
TMED5 ATF1 GSS RP11-371E8.4 TMEM69 FECH POMK UBE2L5 AC241585.1 NRF1 RTRAF SPATA2L CCL15-CCL14 RP11-244H3.4 DCAKD ZNF346 MED22 METTL26 SQOR FKBP2 PPDPF TMEM134 BBS1 ABCC11 OTUB1
PAM16 EMC4 RP11-80H5.5 MRPL2 CYTH1 WASH3P PEX11B BRME1 TMSB4XP4 SDAD1 PIK3R2 NABP2 FASLG RP1-169K13.3 MTG1 FLAD1 AC004980.7 RP5-874C20.8 REXO4 FSAF1 ATP23 NDUFC2-KCTD14 ARL6IP6 SPA17 RP11-196G11.1
TMEM230 OGFOD1 C1orf210 UBQLN4 CDK2AP2 RSBN1L MCEE ZFPL1 SNX8 STK16 DCAF6 BIN3 MFSD8 BID NAA38 ZNF226 DTNBP1 BFAR DHRS4 ATP6AP1 DNAJC15 GATB ABHD14B PSMD8 TCHP
CRYBA2 INTS4 SYNJ2BP-COX16 OGDH PEX14 ADRM1 SBDSP1 SUCLG1 RPS28 LAMTOR1 ADGRF3 SLC61A1 FOLR2 GTF2E1 TMEM143 H2BC4 NDUFB11 IGFLR1 PEX16 COG1 TMEM217 PCTP SIRT7 RP11-26J3.4 RP11-302M6.4
PIN4 C8orf82 MTLN ATP5MJ CEACAM1 METAP1 SRPRB ERCC8 TIMM9 PRR15L MAPKAPK3 NDUFB10 DGCR6L YIPF1 TMEM183A DAD1 SF3B5 DPM2 RGS10 H2BC7 SNURF KGD4 UBL4A ATP5MF SLC25A3
ZCCHC10 ANKMY1 SAAL1 TUSC2 SGSM3 PRPF19 NAA16 CLPTM1 METTL14 NPRL2 PDCL3 ST6GALNAC4 C2orf76 PSMD10 XRCC1 ZFPM1 NDUFA12 CHAC2 JPT1 ZNF672 NDUFB4 GARIN5A CDADC1 ZBTB17 FKBP1B
B3GNT8 RP11-849H4.2 ATP5PF HMOX2 MAT2B PRXL2B SOCS4 DFFB ZBTB45 RPH3AL DOK1 NPHP3-ACAD11 MRFAP1L1 MRPL12 TOP3A ZFP64 CINP DHRS4L2 SUPT3H NDC1 RP11-255H23.2 USF1 SGF29 CTC-487M23.8 EXOSC3
RAD23A C1orf52 CCR10 C14orf93 TMEM98 CARD16 GMCL1 SLC25A15 TENT2 ZNF687 TMEM70 TXNDC17 PPP1R7 TBPL1 MIEN1 SMIM15 SNRNP40 POU4F2 SPSB3 ABHD8 STAM2 DNAJC17 TPP1 SMIM19 C20orf96

Transcription factor: NRL (neural retina leucine zipper)
